Set: b3galnt2
Species: Danio rerio
Database: FishEnrichr library GO Biological Process 2018
Set type: genes annotated to a Gene Ontology biological process

Genes (23):
asb2b, chrnd, col6a2, desma, dnajb6b, emilin3a, gli2a, gne, lmod1a, lmod1b, lmod2a, lmod2b, lmod3, lrrc10, mef2aa, myf5, obscnb, smo, smyd1b, tgfbi, tnnt3a, tnnt3b, vangl2
